MGI Mammalian Phenotype Level 4 2024
Organism: Mus musculus
Source: Enrichr
Each entry lists genes associated with a phenotype.

Gtf2i, Tjp1, Hgs, Itga4, Lhx1, Enpp2, Gtf2ird1, Vcam1 (Dilated Allantois MP:0004557)
Hsd11b2, Wwtr1, Nphs1, Nphp3, Bcl2, Clcnka, Fgfr2 (Dilated Distal Convoluted Tubule MP:0009051)
Col18a1, Rb1, Opa1, Tmem67, Nek1, Msx1, Gdf7, Zfp423 (Dilated Fourth Ventricle MP:0000829)
Gucy1b1, Chuk, Arl3, Thbs1, Bicc1, Cftr (Dilated Gallbladder MP:0009343)
Bmp4, Scarb2, Ace, Adamts1, Fgf10, Aqp2 (Dilated Kidney Calyx MP:0011305)
Slc5a7, Pkd1, Invs, Pkhd1, Cys1, Bicc1, Pkd2, Cftr (Dilated Pancreatic Duct MP:0009144)
Cers4, Fa2h, Ctsl, Hr, Ahr, Lbr (Dilated Piliary Canal MP:0030571)
Kl, Fut8, Mmp14, Rab38, Atp7a, Fbn1, Tlr4 (Dilated Pulmonary Alveolar Duct MP:0010908)
Slc9a3, Ca2, E2f5, Esr1, Aqp1, Lgr4 (Dilated Rete Testis MP:0006423)
Dmpk, Col6a3, Mtmr14, Cacna1s, Cisd2, Dmd, Klhl31 (Dilated Sarcoplasmic Reticulum MP:0004089)
Adgrg2, Vdr, Gba2, Orai1, E2f5, Lrat, Nr0b1, Esr1 (Dilated Seminiferous Tubule MP:0009257)
Grin2b, Gap43, Adcy1, Rims1, Bhlhe22, Plxna4 (Disorganized Barrel Cortex MP:0000861)
Msgn1, Slk, Mycn, Tcof1, Fkbp8, Uncx, Pax3 (Disorganized Dorsal Root Ganglion MP:0000962)
Gja10, Lrp5, Rorb, Cacna1f, Rs1, Large1 (Disorganized Retina Outer Plexiform Layer MP:0008520)
Ppp1cc, Dnah8, Pla2g3, Pmfbp1, Fbxo24, Dnah10, Nectin2 (Disorganized Sperm Mitochondrial Sheath MP:0014468)
Fgf9, Foxc1, Smad1, Tcf21, Nr0b1, Adgrg1 (Disorganized Testis Cords MP:0006419)
Lmna, Slc9a3, Clmp, Gucy1b1, Kit, Mlxipl, Tlx2, Slc5a1 (Distended Cecum MP:0009480)
Fermt1, Trp73, Ret, Kit, Tlx2, Id2 (Distended Ileum MP:0009485)
Fermt1, Chrna3, Kit, Gdnf, Rogdi, Col4a4, Itpkb, Pdx1 (Distended Stomach MP:0009511)
Rela, Scd1, Adam17, Lrig1, Dsg4, Sfn, Mysm1, Egfr (Distorted Hair Follicle Pattern MP:0000384)
Setd5, Tgfb2, Sh3pxd2a, Shroom3, Foxj1, Tll1 (Double Inlet Heart Left Ventricle MP:0010433)
Setd5, Nsun2, Chst11, Traf6, Slc25a20, TP53BP2, Chtop (Ductus Venosus Stenosis MP:0013842)
Map3k1, Aadat, Ctnnb1, Limk2, Gpr37l1, Gab1, Inhbb, Frem1 (Early Eyelid Opening MP:0003153)
Diaph1, Ppp1r15b, Prdx2, Slc20a1, Cd59a, Nmnat3, Prkab1 (Echinocytosis MP:0000256)
Acvr1, Btg3, Cnn1, Gnas, Bmal1, Mafb (Ectopic Bone MP:0014167)
En1, Tmem107, Wdr19, Zbtb16, Lrp4, Dkk1 (Ectopic Digits MP:0000568)
Kcnj6, Apc2, Ctnna2, Pik3r4, Fyn, Ywhaz, Lyst (Ectopic Hippocampus Pyramidal Cells MP:0010011)
Bmp5, Dlg1, Ret, Foxc1, Tcf21, Gli3, Mks1 (Ectopic Ovary MP:0011727)
Ednra, Ripply3, Pax9, Chd7, Wbp11, Pax3, Vegfa, Pbx1 (Ectopic Thymus MP:0003007)
Bmp4, Gen1, Ret, Foxc1, Spry1, Lzts2, Pax2 (Ectopic Ureteric Bud MP:0010980)
Mbd4, Dlx5, Dlx6, Ift122, Hoxd13, Hoxa13, TP63 (Ectrodactyly MP:0005230)
Socs4, Ryr1, Btbd18, Polr1a, Npl, Nes (Embryo Phenotype MP:0005380)
Rock1, Bsg, Ube2q1, Ptpn11, Tsix, Rpl38, Smg6 (Embryonic Lethality At Implantation, Incomplete Penetrance MP:0011103)
Eomes, Ddx6, Mis18a, Apc, Copb2, Gemin4, Donson (Embryonic Lethality Between Implantation And Placentation MP:0009850)
Phf5a, Mbtps2, Wee1, Hgs, Kitl, Espl1, Upf3a, Ndufv2 (Embryonic Lethality Between Implantation And Somite Formation MP:0006205)
Fkrp, Dtymk, Copb2, Gne, Wdr24, Dnmt1 (Embryonic Lethality Prior To Tooth Bud Stage, Complete Penetrance MP:0014257)
Cacnb3, Slc6a9, Tcf4, Dlgap3, Eps8, Mapk8ip2 (Enhanced NMDA-mediated Synaptic Currents MP:0003234)
Prkcg, Gabrb1, Aldh2, ADH1A, Cacna1b, Fyn, Drd3, Alk (Enhanced Behavioral Response To Alcohol MP:0009751)
Rtn4, Ptprs, Rtn4r, Rtca, Nos2, C3 (Enhanced Central Nervous System Regeneration MP:0030013)
Per2, Chrna4, Homer2, Homer1, Gpr139, Atp1a3, Oprm1, Slc6a4 (Enhanced Conditioned Place Preference Behavior MP:0009713)
